Organism: Homo sapiens
Source: miEAA, HMDD precursor

microRNAs (1):
- hsa-mir-18a

microRNA set: Arteriovenous Malformation
